ECM4
Saccharomyces cerevisiae, Enrichr library PPI Hub Proteins

Set type: proteins that physically interact with the named protein or belong to its complex
Resource: http://amp.pharm.mssm.edu/X2K

Genes (303):
EGT2, CEP3, MNS1, DOT6, HMS1, USA1, PPN1, ERG9, TPO1, DDI1, NUP57, TAF13, SSM4, CLB2, SYF2, SEC6, CYC7, CAF120, TAF4, GET2, DAL82, SFG1, CDH1, CIS1, SRS2,
DPB11, SGO1, LGE1, PPH22, SSA3, ERR3, GPX1, UNG1, YAP1, SMY1, SWR1, RAT1, ATG26, MPS3, SPO13, PET100, GRE1, TDP1, PRR2, QCR10, PRP9, FCY21, PMS1, PEX11, SMC2,
TFB5, TUP1, CDC16, SUA7, BUR6, BUL1, COR1, LEM3, SYF1, BRR2, BST1, MMS22, DIP2, HSE1, UBC4, QCR7, RET1, GRX3, COS7, YSH1, PEX10, ABD1, NFI1, YKU80, MEF2,
REB1, NGL2, SSA1, MNN10, EAF7, LCB3, UGA2, MDM30, MRE11, PRP45, SNF1, TIR2, ARE2, COX7, BZZ1, NUP2, SRB7, ATP22, CCP1, COX8, RAD54, ECM12, POL1, SMD3, VHS2,
SEN54, STP2, PPZ1, MHR1, PCP1, SUS1, SVS1, CDC39, GLE2, IDH1, AIM41, PMT4, CTK3, TFB1, EPT1, COS2, MDM32, CCC1, OTU1, CSM2, CYC1, SSZ1, YHB1, YRB2, OAR1,
JAC1, PIG2, LST8, ACE2, LRO1, GPX2, DAK2, SNX3, DCP1, MDM31, NRP1, EBP2, NUP82, RAD10, PCL7, UBP9, MSS11, CUE5, QCR2, VAC14, HSP12, DML1, ARC19, BUB2, SPC19,
YNG2, ZPR1, HIF1, ALT1, CIK1, RSC2, MBP1, MMF1, VMA22, IPL1, SCS7, SKY1, SDS22, LEO1, EDS1, SPT16, AMN1, PMT1, BCS1, GGA1, NUT1, NUP42, TAF8, PRI1, RAD57,
PFS2, CTK2, SPC24, OPY1, HKR1, GRX4, SLK19, PLP2, OPI1, BCY1, ERJ5, TRM2, CAJ1, PRK1, RRP46, BBP1, CSL4, CTF4, SRB5, SAP185, OST6, ERG26, ATF2, ASM4, PZF1,
SMM1, SPO21, MAM1, CBT1, BRF1, UAF30, RAD61, PHO8, BOI1, STO1, ATG20, CLB6, GPI18, HAL5, TAF14, APC9, REC8, PAM17, STB5, HSP78, HTL1, CLG1, LSC1, RTT107, PMT3,
MYO4, URA6, YKE2, SAS5, DIB1, MBA1, HOR7, MEC3, SPN1, NUP53, DPB3, CAB3, URA8, AIM26, CDC123, CKS1, RPB5, RRD2, MET18, THP1, MSH5, TOP3, PWP1, ALK2, TRS23,
FCY22, ACA1, SSE1, RGT2, GUT2, SMP3, ARG81, UGA3, KRE5, CDC9, UFD2, ZDS1, MND2, ERR1, PCL9, COS1, CLP1, TPP1, DUO1, TRM9, PAK1, SNZ3, PIN4, ECM4, SIC1,
UGX2, ANT1, YTM1, QCR9, XBP1, MED8, TAD3, ZAP1, BSC4, TPS3, FOB1, DAD3, MDM38, ALD3, SSB1, AVO2, UBC5, IME4, PCT1, CST6, ARP4, CAP2, LEU3, CMS1, CLN2,
HRR25, KGD2, BDP1
